Organism: Danio rerio
Source: Alliance of Genome Resources curated wild-type expression
Aspect: zebrafish anatomy

Genes expressed here (6):
- neurod1 (neuronal differentiation 1): (Larval:Protruding-mouth, RNA in situ) PMID:22537488
- adora2aa (adenosine A2a receptor a): (Larval:Day 5, immunohistochemistry) PMID:22608007
- hhex (hematopoietically expressed homeobox): (Larval:Protruding-mouth, RNA in situ) PMID:31697936
- anxa4 (annexin A4): (Larval:Protruding-mouth, RNA in situ) PMID:25176043
- pdx1 (pancreatic and duodenal homeobox 1): (Hatching:Long-pec, RNA in situ) PMID:31705616; (Larval:Protruding-mouth, RNA in situ) PMID:23518338; 1 more
- sox9b (SRY-box transcription factor 9b): (Larval:Protruding-mouth, RNA in situ) PMID:22537488

Structure: extrapancreatic duct
Portion of the pancreatic duct, external to the pancreas body that connects the pancreas with the hepatopancreatic ampulla.
Identifier: ZFA:0005346
Parent terms: is a anatomical entity; is a digestive system duct; part of pancreatic duct
